trimming of first mannose on A branch (GO:0036511)
Homo sapiens, miEAA, GO Annotations indirect mature

microRNAs (3):
- hsa-miR-125b-5p
- hsa-miR-335-5p
- hsa-miR-1-3p
